Disease: autosomal recessive nonsyndromic deafness 103
Species: Danio rerio
Database: Alliance of Genome Resources disease annotations
Description: An autosomal recessive nonsyndromic deafness that has material basis in mutation in the CLIC5 gene on chromosome 6p21.
Identifier: DOID:0110464
Synonyms: autosomal recessive deafness 103; AUTOSOMAL RECESSIVE NONSYNDROMIC HEARING LOSS 103; DEAFNESS, AUTOSOMAL RECESSIVE 103; DFNB103
Parent terms: is a autosomal recessive nonsyndromic deafness
Evidence codes: IEA electronic annotation

Associated genes (2):
- clic5a (CLIC family member 5a): implicated via orthology, IEA based on CLIC5 (Hsa)
- clic5b (CLIC family member 5b): implicated via orthology, IEA based on CLIC5 (Hsa)
